Cell type: Germinal stem cell, Ovary
Species: Homo sapiens
Database: CellMarker 2.0
Cell Ontology: CL:0000034
Papers: Identification of germ cell-specific VASA and IFITM3 proteins in human ovarian endometriosis. Journal of ovarian research 2015 (PMID 26446766)
Tissue: Ovary
Condition: normal

Marker genes (2):
- IFITM3 (interferon induced transmembrane protein 3): experiment (PMID 26446766)
- DDX4 (DEAD-box helicase 4): experiment (PMID 26446766)
